Gene set: meningitis
Species: Homo sapiens
Database: Harmonizome dataset DISEASES Text-mining Gene-Disease Association Evidence Scores
Description: Meningitis is a nervous system infectious disease characterized as an inflammation of the pia-arachnoid meninges. It can be caused by growth of bacteria, fungi, or parasites within the subarachnoid space or by the growth of bacteria or viruses within the meningeal or ependymal cells. Meningitis is a diffuse infection caused by a variety of different agents. (Human Disease Ontology, DOID_9471)
Set type: disease
Association: gene-disease associations from automated text-mining of biomedical literature
Measurement: association by text-mining

Genes (509):
AGAP3, CD4, CRP, ADA, TNF, HTRA3, IL1B, ALB, TLR2, DENND2B, IL6, AVP, C6, CD79A, SUMF2, MMP9, CFP, IRF6, MYD88, MRGPRD, CXCL8, C7, DPEP1, RICTOR, TLR4,
TF, IRAK4, BTNL2, ENO2, C8A, C5AR1, HSF4, CADM1, CASD1, NLRP3, POMC, TIRAP, S100B, C8B, SATB2, CD248, ICAM1, SAMM50, IL10, PRF1, LYZ, TLR9, CDK2AP1, SLC15A2, CARTPT,
CCL2, HERC6, SYNRG, FCGR2A, FN1, CCL3, AQP4, TLR1, PDZD11, PTGDS, CAT, TGFB1, CARD17P, CXCL1, FEZF1, B2M, FEZF2, BDNF, FTL, FTH1, PHOSPHO2, DPT, HP, TLR3, C4A,
HPR, LTF, SOD2, MMP2, ISYNA1, CXCL13, SPIN4, CSF2, MTSS1, TIMP1, FXYD3, TRIM37, PER1, SDCBP, F2, LY96, TMTC1, NONO, CXCL10, SRR, VCAM1, CASP3, IDO1, ZNF32, RPSA,
OR6B2, CP, LGALS7, CAMP, IL1RN, TBP, RAPGEF1, CACNA1B, MBP, ALPG, ALPP, ALPL, WIPF2, GUSB, PLAT, CA10, FES, ANO9, POTEI, IL2, FCN2, MATK, TREM1, CD19, ITGAM,
PLAU, DRC5, FARSB, NOS2, LTA, GFAP, IL18, PLG, OR10K1, MEFV, SELE, AIFM1, RNF19B, SELL, CTSB, CGB7, CGB5, YWHAG, IL2RA, TNFRSF1B, MARCHF1, C3, FKBP1A, CXCL2, CCL5,
KYNU, HSP90B1, PTAFR, CGB3, CGB8, MS4A8, CMAS, F3, HMGA2, GLUL, CERCAM, SAA1, AVPR2, CPSF3, BTK, SENP3, TJP1, CLEC3A, ALKBH1, IFNAR1, C5, CLEC2B, IFNA1, PIGR, ST3GAL2,
C8G, CXADR, JTB, CCL4L2, IMPA1, MBL2, IL1A, MMP8, TTR, CCL4L1, CLEC10A, FARS2, PIK3C2A, URI1, CA9, MTM1, OR10R2, GJB2, PPA1, PARP1, NOD2, CD80, CPVL, HLA-B, CD86,
CAPZA1, TSPAN16, ADSS2, LDHA, P4HTM, MAP3K7, AIF1, KAT8, ABO, GAPDH, GAPDHS, OAS3, OR10T2, PARD6A, ESYT1, CORO1A, CR1, TFRC, KMO, GPR162, JUN, CCL4, FOS, LBP, GLCCI1,
FST, CD40, UBASH3B, MLYCD, MPO, C1S, C9, IL5, MARK3, SIRPA, PTK2, OIT3, IARS1, TLR6, MED23, DCPS, ELAVL2, SRC, ARPC2, ITGAL, LRP5, CDH19, DYNLRB1, CNTF, PCSK6,
CGA, GOT1, OR5K2, OR4F29, NTF3, HMGB1, ITGB8, ACE, PIK3CG, EHMT2, CD99, CFAP74, PITX1, SERPINE1, CYTH1, FDX1, NOD1, NTSR1, LMBRD1, AZU1, CCL18, GOT2, IL1R2, ITGB6, MAP3K10,
AOAH, LARS1, CCNK, GPI, APP, ITGB7, RAC3, IFNG, UBIAD1, RAC1, CA4, BPI, ST7, ALG10, CALCA, CD276, TDP2, MMP3, ICAM3, SELP, ADSL, SHC4, GPC3, S100A8, KRT4,
ARAP2, AP2M1, SIGLEC14, NPTXR, IL6R, MAG, PRRC2A, ITGA2, CCL1, TRIO, AIM2, PNKP, ACOT13, ADM, NANS, EHD1, VEZF1, NRGN, CXCR3, SCPEP1, THPO, HLA-A, PKP3, IRAK2, DHPS,
PRAMEF12, FBLIM1, SPRR1B, ACTA1, EML1, EGFR, C1QC, IL4, SUCLG2, HEXB, MX1, TLR5, SLC4A4, CLPP, MGAM, PLAUR, DYNLT1, CD209, PCLAF, OAS2, FCGR1A, STAT3, ITGB2, CD55, PDIA6,
SERPINB4, GPS2, SPEG, CLEC3B, OASL, CFB, NCAM1, PER2, HSD11B2, CLPB, NDUFS7, NES, KIF1B, FCN1, TIMP4, RAB2A, C1QTNF12, YWHAH, LGMN, PPAN, NEUROD1, IL33, IRAK1, GAN, CNR1,
AGPS, YWHAE, CNST, CCN4, MIR223, PGM2, SEPTIN1, AGO1, CSPG5, TRAF6, NT5C2, CYP20A1, THEM5, HSPG2, LAMP1, MON1A, CA13, PDIA3, SCARB2, CD14, CCL11, MMP12, S100A10, ITK, CTSH,
SCAI, LSS, CD8A, MRI1, KLRK1, IL16, ANXA4, TFG, CRLF1, CCR3, CA6, SHMT2, DPYSL5, FBP1, BMP6, FBLN1, SRCIN1, IL13, CAV2, TPM1, PPIA, LDHC, SKP1, TAGLN, SERPINA4,
SFTPD, AGO2, PARP14, ANXA2, NMT1, FPR2, S100A9, LCN2, MARCO, ALOX5, GNPDA1, ZFP36, IL5RA, FAIM2, SAA4, COL1A2, AGER, IKBKG, AADAT, GBP1, IFNB1, RIGI, ASRGL1, DNAJC5, KYAT1,
CXCL3, OLFM4, PHF1, CALM3, CALM2, CCL15, IL18RAP, CALM1, NOS1, TSN, MINK1, MAPT, HRC, CASP14, AURKAIP1, NMS, OCLN, TIMP2, CARD8, IL18R1, TFDP3, MAVS, PYCARD, B3GAT1, CTRC,
GALE, WEE1, NOTCH1, CCR2, ADAM17, GET4, HRK, C1R, TACR1, TNFSF10, IFNGR1, PGRMC1, RPS6KA5, FOXD3, HVCN1, TPRG1L, SAA2, MOG, C3AR1, APOA4, ZHX2, OSTC, KIR2DL3, WNT1, CCL8,
CXCL11, NLRP1, CD69, EXTL3, MAPKAPK2, CNP, TNFRSF18, TNFRSF6B, CXCL5
